Organism: Homo sapiens
Source: Probes & Drugs

Targets (23):
- ADCK1 (aarF domain containing kinase 1): biochemical pActivity 5.69
- CYP2C19 (cytochrome P450 family 2 subfamily C member 19): biochemical pActivity 4.05
- JAK2 (Janus kinase 2): inhibitor; biochemical pActivity 6.56; cellular pActivity 5.3
- IRAK1 (interleukin 1 receptor associated kinase 1): biochemical pActivity 5.33
- JAK1 (Janus kinase 1): inhibitor; biochemical pActivity 7.2; cellular pActivity 6.2; drug target
- MERTK (MER proto-oncogene, tyrosine kinase): biochemical pActivity 5.89
- FLT3 (fms related receptor tyrosine kinase 3): biochemical pActivity 6.47
- STK10 (serine/threonine kinase 10): biochemical pActivity 5.72
- STAT1 (signal transducer and activator of transcription 1): biochemical pActivity 6.08
- CAMKK2 (calcium/calmodulin dependent protein kinase kinase 2): biochemical pActivity 5.44
- TYK2 (tyrosine kinase 2): inhibitor; biochemical pActivity 6.26; cellular pActivity 5.14
- KCNH2 (potassium voltage-gated channel subfamily H member 2): cellular pActivity 4.07
- CYP1A2 (cytochrome P450 family 1 subfamily A member 2): biochemical pActivity 4.18
- AAK1 (AP2 associated kinase 1): biochemical pActivity 5.3
- TBK1 (TANK binding kinase 1): biochemical pActivity 5.75
- FLT4 (fms related receptor tyrosine kinase 4): biochemical pActivity 6.56
- ABL1 (ABL proto-oncogene 1, non-receptor tyrosine kinase): biochemical pActivity 5.64
- FLT1 (fms related receptor tyrosine kinase 1): biochemical pActivity 5.88
- BMP2K (BMP2 inducible kinase): biochemical pActivity 5.18
- CSF1R (colony stimulating factor 1 receptor): biochemical pActivity 6.31
- MAPK10 (mitogen-activated protein kinase 10): biochemical pActivity 5.67
- SLK (STE20 like kinase): biochemical pActivity 5.03
- JAK3 (Janus kinase 3): inhibitor; biochemical pActivity 6.52; cellular pActivity 5.78

Compound: FILGOTINIB
